# positive regulation of ERBB signaling pathway (GO:1901186)

Organism: Mus musculus
Source: miEAA, GO Annotations indirect mature

microRNAs (1):
mmu-miR-133a-5p
